# Arid4b (AT-rich interaction domain 4B)

Organism: Mus musculus
Source: ChIP-Atlas target genes
Method: ChIP-seq peaks within 1 kb of the transcription start site, averaged over public experiments; at most 1,000 genes are listed

Genes ranked by mean peak score (1000):
Csnk1d Sspn Rpl27 Rnps1 Asmt Rps8 Rpl5 Cct4 Dux Rps6 Kti12 Fbxo5 Rpl7a Med22 Prmt6 Rab6a Rpl32 Zfp963 Rrs1 Ccnb2 Selenos Rpl34-ps1 Rpl34 Rpl13 Imp3
Rps7 Dnaja1 Rpl9 Lias Calr H13 Micos10 Adpgk Zbtb11 Cfap20 Trmt61a Hjurp Eif4a1 A730008H23Rik Trit1 Sdf4 Pprc1 Fitm2 B3galt6 Kpna2 Prpf4b H3c3 Rpl29 Bard1 Gar1
Capn7 Cenpm Srsf2 Mfsd11 Caprin1 Rps15 Ccne2 Terf1 Hnrnph1 Pts Cherp Malsu1 Gnaq Cry2 Anapc5 Sfi1 Tdp2 Pou2f1 Lipt2 Acot13 Ube2g1 Klhl24 Dym Wdr36 Kpna4
Ran H3c13 H2bc18 Ndel1 Cdan1 Vim Itprid2 H2bc24 H2bc23 H2ac24 H2ac23 Kif11 Dnaaf2 Ssu72 Snx5 Mxi1 Mgme1 Txnl4a Pkp4 Pafah1b2 Nfatc3 Immt Naa12 Dtd2 Ccnl1
Ccdc148 C1qbp Zdhhc1 Utp20 Rhob Mfsd1 Arl5a Ski Rsrp1 Phf20 Lyrm4 Fars2 Baz1b Sik2 Sel1l Rps3a1 Romo1 Rad18 Nfs1 Golga1 E2f5 Trim8 Rbl2 Dnajc3 Chmp6
Exoc6b Ehd1 Hapstr1 Ppp4r3a Pnrc1 Ndfip1 Zfp367 Eif4ebp2 Dtnbp1 Atg4c Atad3a Pdia3 Gle1 Catsper2 Tnip2 Sec31a Hycc1 Ect2 Zfp777 Trim35 Smtnl2 Vps33a Sgo2a Rnf19b Pigm
H3c15 H3c14 Get1 Cops3 Snrpb Shq1 Rps14 Qsox2 Ogfod3 Nfx1 Hexd Ccnb1 Zfp507 Tomm70a Rplp1 Psmd7 Ppp3ca Kctd9 Hspe1 Hspd1 Cdca2 Atxn7l3b Zfp866 Slc25a46 Sike1
Prdx1 Pdcd6ip Marchf8 Map3k2 Ints13 Fus Fgfr1op2 Exoc5 Cog7 Ap5m1 Ankrd12 Slc25a36 Hacd1 Lnpk Hspa4 Wee1 Tmem17 Arf2 Ankle1 Trip13 Odc1 H4c17 Cntrl Brd9 Xpot
Syncrip Psme3 Glul Espl1 Rpl17 Rpl11 Pgp Pdrg1 Nup153 Kif18b Hlcs H3f3b Cmtr1 Whamm Ttll4 Sptssa Rps10 Riox1 Ptpn2 Plpp1 Lonp2 Idh3a Clasp2 Ubald2 Rps12
Pdlim7 Luc7l Kif15 Fam53a Bclaf1 1110059G10Rik Naglu Mars2 Irf2bp2 Esco1 Cd2ap Slc35b4 Scaf4 Rps15a Ppib Nr1d2 L3hypdh Jkamp Hnrnpf Eef1e1 Dnajc11 Zfp428 Ythdf3 Twf1 Tent2
Tcp11l2 Slc19a2 Slc12a2 Sec61a2 Qki Psph Psmg2 Orc4 Nrdc Nelfa Mettl23 Mbd5 H2bc12 H2ac12 Dennd4c Cep76 Cct6a Ubr3 Tmco1 Tasor2 Sun1 Spcs1 Slf2 Scfd2 Rhot1
Glt8d1 Cdc42bpb Asb7 Tmpo Rps17 Mrps35 Frmd6 Urgcp Rps2 Rpl15 Ptpn12 Paip2 Nkiras1 H4c18 Ep400 Ythdf2 Tnrc6a Naa16 Tusc3 Timm23 Raly Pdcd2l Parg Nucleolin Gng12
Glg1 Tex2 Rraga Mef2a Itsn1 Cryzl1 Cluh Atxn10 Wdr43 Utp18 Srsf7 Pxn Mbtd1 Mat2a Hp1bp3 Herc4 Gnpnat1 Gfod2 Farsa Edem3 Dtx4 Ddx20 Tia1 Nfat5 Minpp1
Klf11 Jak1 Impa1 H4c14 H3c6 Fbxl14 Ep300 Cry1 Cct2 Rpl38 Rpl21 Ptpn23 Pcx Hsp90ab1 Capn10 Amotl2 Ube2d3 Trim39 Snx14 Rc3h1 Psmg1 Peli1 Nup35 Naxd Mios
Kbtbd8 Gm27021 Galc Epc1 Emc8 Dse Dscc1 Cul5 Csnk1a1 Cox4i1 Cat Btbd1 Zranb2 Slc7a5 Sh3gl1 Rubcn Rrm2 Pum1 Ncoa5 Nasp Kif22 Herpud1 Fyttd1 Fbxo7 Ermp1
Dbr1 Cnbp Cblb Aplp2 Zfp869 Vars1 Tsnax Strap Per2 Ipo7 D17H6S56E-5 Ccdc85c Arhgap28 Sub1 Sntb2 Slc6a9 Gars1 Slc25a38 Phtf1 Naf1 Mrpl17 Mapk8ip3 Gtf3c4 Ddx31 Ccdc6
Socs1 Rsl24d1 Rpl27a Rbm39 Oser1 Mtfr2 Map3k3 G3bp2 Drg1 Dr1 Dgcr2 Ddx17 Serbp1 Rpl36 Pknox1 Pdxdc1 Naa20 Mpv17l Ifrd1 Hspa5 Fam76a Efhd2 E2f7 Ttk Trim44
Stk38l Rsbn1l Rpsa Pigh Pgap2 Nxf1 Nup98 Mrps26 Larp4 Kansl1 Homer1 E130308A19Rik Cnot10 Vps26b Tomm20 Sh3bp5 Rrp1 Plxnc1 Ncapd3 Gatad2a Cox5a Ate1 Tgfbrap1 Srsf1 Slc66a1
Ppp2r2a Ppp2cb Nit2 Cnot2 Akr7a5 AI597479 Zc3hav1 Washc4 Tsr1 Trim27 Tpm3 Tigd2 Tbc1d15 Stpg2 Rpn2 Rilpl1 Pomt2 Pink1 Phospho2 Phf5a Opa1 Mtpn Mroh8 Med26 Med12l
Larp1 Iws1 Gstz1 Fam162a Elk4 Dync1i2 Cnnm2 Cers5 Cdadc1 Mix23 Cfap210 Cachd1 Arnt Arih1 Aco2 Zfp62 Sae1 Rpl12 Rbm14 Ppan Nxn Lrsam1 Gm21992 Cenpw Vps13b
Ulk2 Tmod3 Tmem267 Rsbn1 Rnf138 Pgrmc2 Npm1 Nagk Kmt5b Fer Fasn Ube2o Tsg101 Tax1bp1 Slc25a3 Samd4 Rab14 Map9 Maco1 Hibadh Hcfc2 Haus1 Ggnbp2 Foxk1 Fbxl7
Elp1 Edc3 Cnnm3 Calm1 Atp5f1a Amdhd2 Abitram 9130401M01Rik Zcchc2 Trim28 Sphk2 Smarca5 Slc25a32 Sec24a Rpl18 Rasgrf2 Nek2 Ncapg2 Fscn1 Dync1h1 Dcp1b Dcaf13 Cdc42se2 Zc3h7a Trnt1
Trim24 Tomm5 Tmem64 Tmem11 Srsf6 Rpl24 Pgam5 Knl1 Idh2 Hacd3 Fbn1 Ddx39a Bzw2 Ankmy2 Agpat2 Zzef1 Usp48 Usp24 Uchl3 Tyw3 Tbcd Afg2b Rpn1 Rev3l Pms2
Nfkbiz Hsp90aa1 Eef1a1 Dnajc25 Cyb5d2 Csnk2a1 Cryz Apc Aimp2 Actn4 Wipi1 Tyw5 Ttbk2 Tmem116 Tiprl Rer1 Ranbp2 Pih1d2 Nkapd1 Rmp64 Morn1 Maip1 Klhl21 Hspa9 Gde1
Erp29 Eif5 Zdhhc16 Wrnip1 Whrn Trp53inp1 Sox4 Rprd2 Ppp6r3 Pgap3 Oaz1 Mto1 Mcm7 Hnrnpdl Gli3 Exosc1 Enoph1 Ddx5 Cox18 Cep95 Btf3 Arhgef7 Ap4m1 Tcp1 Srcap
Smap2 Sft2d1 Rnf139 Ppp4r3b Pigk Pdcd5 Pcbp1 Mrpl18 Llph Litaf Hnrnpa0 H2bc4 H2ac6 Dnajb9 Ctsz Ccnl2 Atr Adgra3 Abcf1 1700065D16Rik Zkscan16 Dync2i2 Ubald1 Spg21 Snapin
Smarce1 Saraf Rundc1 Ror2 Rnf14 Rab32 Ptges3l Psip1 Pradc1 Poli Pde7a Pcyox1 Nol10 Nemp1 Mthfd2 Msl3 Mettl3 Lrig2 Kbtbd6 Ift57 Haspin H2ax Golga5 Fth1 Fam227b
Atosa Exd2 Miso1 Dtwd1 Cnep1r1 Cct7 Arid4a Acin1 Acap2 1700123O20Rik Zbtb21 Vinac1 Ttl Tspan4 Snrpe Slmap Sertad2 Sdcbp Rfc1 Rars2 Polr2l Pdp1 Palb2 Orc3 Lactb
Hnrnpab Haus6 Fam222a Dnajb6 Dctn5 Atf6 Zfp398 Vps35 Thoc3 Srd5a3 Spart Serp1 Rps27a Rplp0 Rpl8 Pip4k2a Orc6 Napepld Mrps22 Mrpl40 Mki67 Mib1 Letmd1 Kmt2c Klhl9
Hira Heatr1 Haus4 H4c3 Eif2a Cox8a Clip1 Clhc1 Clcc1 Ccny Vsig10 Tfip11 Rpl10a Rnpep Rab18 Prkar2a Poglut3 Nudt5 Nudcd2 Nfkbia Ing2 Hmmr Hmgb2 Gspt1 Eif5a
Cyp51 Cdc123 Brd10 Zmynd19 Wdr45b Rnaseh2b Pcm1 Naa50 Krit1 Khdrbs1 Kansl2 Gphn Ercc6l2 Dyrk3 Dynll1 Coa6 Chka Cct8 Brd3os Atp6v1a Anln Ankib1 Adss Adprs Matcap2
Wtap Tfrc Pkm Mcph1 Manf Maml1 Lig3 Kif3a Kidins220 Hs6st1 Fbl Enc1 Dyrk2 Derl1 Cenpb Atp7b Atp13a3 Arl10 Alg11 Acvr2a Zcwpw2 Bltp3a Ubxn7 Trp53rkb Slc10a7
Sidt2 Rnf103 Rbmxl1 Rad23b Ogfr Noct Matr3 Kpnb1 Kdm5b Hexa H3c8 Dusp11 Cycs Cdc25a B4galt1 Azi2 Atp5f1e Asxl1 Arcn1 Ypel2 Wdfy1 Uckl1 Trmt6 Tas1r1 Stam2
Stag1 Sod2 Snrpa1 Smyd2 Slc5a3 Sgo1 Rpl6 Rfc2 Ppm1a Phc3 Nup93 Nol9 Msh6 Mrps6 Mcm8 Kdm7a Kat6a Ivns1abp Ino80 Extl3 Erc1 Diablo Clk1 Atf4 Afg3l2
Yy1 Slc39a11 Simc1 Sik3 Rps6ka5 Rpl36al Ptp4a1 Pfn1 P3h2 Nt5c Nmt2 Mgat2 Itm2b Icmt Gtf2a1 Fdxacb1 Dlst Cog1 Ccng2 Ankle2 Ankhd1 Cfap68 Znrf1 Wnk1 Vac14
Uba5 Tnpo1 Tmem263 Sprtn Smc4 Setd5 Mief2 Lmnb1 Lama1 Klhdc2 Ift80 Fhl4 Exoc8 Cog3 Chchd1 Cdc14a Blcap App Ankrd17 Actg1 Acad11 Zfyve9 Zc3h15 Tfg Tdrd3
Tcerg1 Stk17b Shcbp1 Sec22b Rrp1b Rrm1 Rps19 Resf1 Rbm33 Rad51ap1 Rab28 Pole2 Otud7b Nvl Nipsnap3b Nagpa Hemk2 Mtmr3 Mms22l Mettl25 Mettl1 Mesd Ltv1 Katnbl1 Gmcl1
Galnt1 Eif2ak4 Eef1akmt3 Dnajc10 Ferry3 Ctdp1 Ccdc59 Bub1 Meiosin Atp6v1h Ankrd54 Aatf Zbtb40 Ypel5 Wbp4 Tra2b Tiparp Smoc2 Serpinb6a Ripk1 Rchy1 Psmc2 Prr3 Ppp6c Oard1
Nfya Mapk14 Lrrc59 Gnl1 Elf1 Dnajc2 Ddx18 Dctd Cse1l Cmpk1 Cdk19 Btaf1 Brd4 Arf6 Ylpm1 Yes1 Vps52 Usp4 Tpd52l2 Stard7 Stambpl1 Slc7a1 Slc30a5 Sik1 Sharpin
Sec23a Rps18 Rpl26 Rdh10 Rack1 Pskh1 Ppp1r12b Pdk1 Nfyc Ndst2 Mzt1 Maf1 Lsm1 Lrrc58 Kifc1 Fbxo21 Etf1 Edem1 Creb3l2 Bpnt2 Bora Bag4 Ankrd28 Anapc10 Agpat5
